Compounds and their targets, Probes & Drugs
Organism: Homo sapiens
Each line gives the genes, then the name.

PRE2 (inhibitor; covalent); PUP1 (inhibitor; covalent); PRE3 (inhibitor; covalent) -> PD194478
PRE3 (inhibitor; covalent) -> PD193315
PRE3 (inhibitor; covalent) -> PD193320
PRE3 (inhibitor; covalent); PRE2 (inhibitor; covalent) -> PD195006
PRE3 (inhibitor; covalent); PRE2 (inhibitor; covalent); PUP1 (inhibitor; covalent) -> PD194224
PREP (biochemical pActivity 4.18); DPP4 (covalent; biochemical pActivity 6.1) -> PD135582
PREP (biochemical pActivity 5.32); FAP (biochemical pActivity 6.96; cellular pActivity 6.96) -> BDBM50382283
PREP (biochemical pActivity 5.46) -> Y-29794
PREP (biochemical pActivity 5.85); FAP (biochemical pActivity 8.15; cellular pActivity 8.15) -> BDBM50434164
PREP (biochemical pActivity 6.21); FAP (biochemical pActivity 7.99; cellular pActivity 7.99) -> CRWCYVOHVXAEMF-LBPRGKRZSA-N
PREP (biochemical pActivity 7.24) -> ONO-1603
PREP (biochemical pActivity 7.91) -> Boc-Pro-prolinal
PREP (biochemical pActivity 8.0) -> Z-321
PREP (biochemical pActivity 9.06) -> PD004165
PREP (biochemical pActivity 9.09) -> PD004164
PREP (covalent) -> PD138607
PREP (covalent) -> PD138612
PREP (covalent) -> PD139936
PREP (covalent) -> PD139938
PREP (covalent) -> PD139940
PREP (covalent) -> PD139941
PREP (covalent) -> PD139942
PREP (covalent) -> PD139944
PREP (covalent) -> PD139945
PREP (covalent) -> PD139947
PREP (covalent) -> PD139952
PREP (covalent) -> PD139954
PREP (covalent) -> PD139955
PREP (covalent) -> PD139958
PREP (covalent) -> PD139960
PREP (covalent; biochemical pActivity 4.0) -> PD139953
PREP (covalent; biochemical pActivity 4.1) -> PD138614
PREP (covalent; biochemical pActivity 4.2) -> PD138608
PREP (covalent; biochemical pActivity 4.21) -> PD138601
PREP (covalent; biochemical pActivity 5.2; cellular pActivity 5.2) -> PD169408
PREP (covalent; biochemical pActivity 5.4) -> PD138605
PREP (covalent; biochemical pActivity 5.52; cellular pActivity 5.52) -> PD169422
PREP (covalent; biochemical pActivity 5.68) -> PD138603
PREP (covalent; biochemical pActivity 5.78; cellular pActivity 5.26) -> PD139957
PREP (covalent; biochemical pActivity 5.82) -> PD138610
